Gene set: GOBP_PROTEIN_LOCALIZATION_TO_MEMBRANE
Species: Homo sapiens
Database: MSigDB 2026.2.Hs, GO biological process
Description: protein localization to membrane
Exact source: GO:0072657

Members (429):
ABCA12, ABHD17A, ABI3, ACSL3, ACTB, ACTN2, ADAM10, ADAM22, AGR2, AGRN, AKAP5, AKT1, ALDH7A1, AMN, ANK1, ANK2, ANK3, ANO1, ANXA13, AP2B1, AP2M1, AP3B1, AP3D1, AP4M1, APOE,
APPL1, AR, ARF1, ARF6, ARFRP1, ARHGAP44, ARHGEF16, ARL13A, ARL13B, ARL3, ARL5A, ARL5B, ARL5C, ARRB1, ATP1B1, ATP1B3, ATP2B4, ATP2C1, ATP6AP1, BAG4, BBIP1, BBS1, BBS2, BCL2L1, BLOC1S6,
BLZF1, BSG, C1QL2, C1QL3, C2CD5, CACNB2, CACNB3, CACNG2, CACNG3, CACNG7, CAMK2A, CAMK2B, CAMK2D, CAMK2G, CAPN3, CAV1, CAV3, CCDC88A, CD24, CD53, CD81, CDH1, CDH2, CDK5, CIB1,
CLIP3, CLN3, CLTC, CNIH3, CNPY4, CNST, CPE, CPLX1, CRB3, CRIPT, CRK, CSK, CYP46A1, DAB2, DAG1, DENND4C, DLG1, DLG2, DLG3, DLG4, DNAJA3, DPP10, DPP6, DSG1, DSG3,
DUOXA1, DUOXA2, DVL1, EFCAB7, EFR3A, EFR3B, EGFR, EHD1, EHD2, EHD3, EHD4, EMP2, EPB41L3, EPHA2, EPHA3, EPHB2, ERBB2, ERBB4, EXOC4, EXOC5, EXOC7, EZR, F11R, FCHO2, FERMT2,
FGF13, FLNA, FLOT1, FLOT2, FNTA, FYB1, FYB2, FYN, FZD9, GABARAP, GAK, GAS6, GBP1, GGA1, GGA2, GGA3, GHSR, GIT1, GOLGA4, GOLGA7, GOLPH3, GOLPH3L, GPC1, GPC2, GPC3,
GPC4, GPC5, GPC6, GPER1, GPHN, GPR158, GPR179, GRIK2, GRIP1, GRIP2, GRIPAP1, GRK2, GRM5, GSN, HGS, HPS6, HRAS, HSP90B1, HYCC1, HYCC2, IFNG, IFT20, IFT27, IKBKB, INPP5K,
INS, IQSEC2, ITGA3, ITGA4, ITGAL, ITGB1, ITGB1BP1, ITGB2, ITGB7, JUP, KAT2A, KCNB1, KCNB2, KCNIP3, KCNIP4, KIF13A, KIF5B, KRT18, LAMA1, LAMB1, LAMC1, LAMTOR1, LARGE1, LDLRAP1, LGALS13,
LGALS3, LGI1, LHFPL4, LRP1, LRP4, LRP6, LRRC15, LRRC4, LRRC7, LYPLA1, LYPLAL1, LZTFL1, MACF1, MADCAM1, MAGI2, MAP2K1, MAP7, MESD, MEST, MIR223, MMP14, MRAP, MRAP2, MTCH1, MTCH2,
MUSK, MYADM, MYO1F, MYO5A, NECAB2, NEGR1, NETO1, NETO2, NHERF1, NHERF2, NHERF4, NKD2, NLGN1, NLGN2, NMT1, NMT2, NPTX1, NRXN1, NRXN2, NSF, NSG1, NUMB, NUP155, NUP54, OGT,
OLFM1, OPTN, P2RY1, PACS1, PACS2, PACSIN1, PALM, PALS1, PDPK1, PDZK1, PDZK1P1, PEX16, PEX19, PEX26, PEX3, PEX5, PGRMC1, PHAF1, PICALM, PICK1, PID1, PIGR, PIGW, PIK3CA, PIK3R1,
PIP5K1A, PKDCC, PKP1, PKP2, PKP3, PLEKHF1, PLS1, PPFIA1, PPIL2, PPP1R9B, PPP2R5A, PRAM1, PREPL, PRKAA1, PRKACA, PRKCE, PRKCH, PRKCI, PRKCZ, PRKG2, PRKN, PRNP, PRPH2, PTCH1, PTN,
PTPN9, RAB10, RAB11A, RAB11FIP2, RAB11FIP3, RAB13, RAB26, RAB29, RAB31, RAB32, RAB34, RAB38, RAB41, RAB6A, RAB6B, RAB6C, RAB6D, RAB7A, RAB8A, RAB8B, RABEP1, RACK1, RAMP1, RAMP2, RAMP3,
RANGRF, RAP1A, RAPSN, RDX, RELN, RFTN1, RHOG, RHOQ, RILPL1, RILPL2, ROCK1, ROCK2, RRAGA, RRAGC, RSC1A1, S100A10, SACM1L, SCN3B, SCP2, SCRIB, SESN2, SFN, SH3GLB1, SH3PXD2B, SHANK3,
SHISA6, SHISA7, SIRT6, SLC30A1, SLC5A3, SLMAP, SMURF1, SNAP23, SORBS1, SORL1, SPTBN1, SPTBN4, SQSTM1, SSH1, STAC, STAC2, STAC3, STX1A, STX3, STX4, STXBP1, SYS1, TESC, TGFB1, THY1,
TM9SF1, TM9SF2, TM9SF3, TM9SF4, TMBIM1, TMED2, TMEM108, TMEM147, TMEM150A, TMEM59, TMEM88, TNF, TNFAIP6, TNFRSF1A, TOMM70, TRAF6, TRARG1, TREM2, TRIP11, TSPAN14, TSPAN15, TSPAN33, TSPAN5, TTC7A, TTC7B,
VAMP2, VAMP4, VAMP5, VAMP7, VIL1, VPS26B, VPS35, VPS4A, VTI1B, VWC2, WDR19, WDR24, WDR59, WDR72, WNK1, WNK3, WNK4, WNT3A, ZDHHC15, ZDHHC2, ZDHHC22, ZDHHC23, ZDHHC3, ZDHHC4, ZDHHC5,
ZDHHC7, ZDHHC8, ZFYVE27, ZMYND8
